GO term: ATR-ATRIP complex
Species: Bos taurus
Database: Gene Ontology annotations
Description: A protein complex that contains the protein kinase ATR and ATR-interacting protein (ATRIP) and binds single-stranded DNA; ssDNA binding affinity is increased in the presence of replication protein A.
Identifier: GO:0070310
Parent terms: is a nuclear protein-containing complex
Aspect: cellular component
Evidence codes: IEA electronic annotation

Genes annotated directly (2):
- ATRIP (ATR interacting protein): part of, IEA
- ATR (ATR serine/threonine kinase): part of, IEA
